Astrocyte, spinal cord
Homo sapiens, Human Reference Atlas ASCT+B tables

Located in: lumbar spinal cord white matter; lumbar spinal cord dorsal horn; lumbar spinal cord ventral horn; lumbar spinal cord lateral horn
Organ: spinal cord
References: https://doi.org/10.1016/j.neuron.2023.01.007

Gene markers (1):
- SLC14A1 (solute carrier family 14 member 1 (Kidd blood group))
